Transcription-Coupled Nucleotide Excision Repair (TC-NER)
Homo sapiens, miEAA, miRPathDB Reactome mature

microRNAs (6):
hsa-let-7e-3p, hsa-miR-149-5p, hsa-miR-193b-3p, hsa-miR-544b, hsa-miR-615-3p, hsa-miR-668-5p
